Organism: Mus musculus
Source: miEAA, NPInter precursor

microRNAs (5):
mmu-mir-23b, mmu-mir-145a, mmu-mir-374b, mmu-mir-23a, mmu-mir-223

microRNA set: NONMMUG007587
